Organism: Gallus gallus
Source: miEAA, miRBase Seed family mature

microRNAs (1):
gga-miR-1736-3p

microRNA set: GCACCUU
